GO term: eukaryotic translation initiation factor 4F complex
Species: Saccharomyces cerevisiae S288C
Database: Gene Ontology annotations
Description: The eukaryotic translation initiation factor 4F complex is composed of eIF4E, eIF4A and eIF4G; it is involved in the recognition of the mRNA cap, ATP-dependent unwinding of the 5'-terminal secondary structure and recruitment of the mRNA to the ribosome.
Identifier: GO:0016281
Synonyms: cytoplasmic cap-binding complex; eIF-4F
Parent terms: is a RNA cap binding complex; part of cytoplasm
Aspect: cellular component
Evidence codes: IBA biological aspect of ancestor; IDA direct assay; IEA electronic annotation; IMP mutant phenotype; NAS non-traceable author statement

Genes annotated directly (5):
- TIF4631 (translation initiation factor eIF4G): part of, NAS PMID:10409745; IMP PMID:8336723; IBA; IEA
- TIF1 (translation initiation factor eIF4A): part of, IMP PMID:10409745; NAS PMID:10409745; IMP PMID:2648398; IBA
- CDC33 (translation initiation factor eIF4E): part of, NAS PMID:10409745; IDA PMID:15753296; IBA
- TIF2 (translation initiation factor eIF4A): part of, IMP PMID:10409745; NAS PMID:10409745; IMP PMID:2648398; IBA
- TIF4632 (translation initiation factor eIF4G): part of, NAS PMID:10409745; IMP PMID:8336723; IBA; IEA
